DGIdb Drug Targets 2026
Organism: Homo sapiens
Source: Harmonizome
Sets of proteins targeted by drugs by data aggregation

DF3966A: C5AR1
FOSINOPRIL SODIUM: ACE
CEP-37440: PTK2, ALK
C5APEP: C5AR2
PARABEN: CA6, CA12, CA2, CA1
GNF-5: ABL1
OSILODROSTAT: CYP11B2, CYP11B1
HIV-TAT: CCR3, CCR2, CXCR4
NOVOKININ: AGTR2
MK0686: BDKRB1
AGMATINE: ASIC3
  A primary amino compound that has formula C5H14N4. (Chemical Entities of Biological Interest Ontology, CHEBI_17431)
BITOLTEROL MESYLATE: ADRB2
INTERFERON GAMMA-1B: IFNGR2, IFNGR1
GSK126: EZH2, ARID1A, MYCN, PBRM1
D-23487: GNRHR
TIVOZANIB: FLT1, FLT4, KDR, NRAS, BRAF, YES1
VERTEPORFIN: BDNF
FEBANTEL: GMNN, AR
SPIRADOLINE: AR
CV-3988: PTAFR, EHMT2
APLAVIROC HYDROCHLORIDE: CCR5, AR
BAY1067197: ADORA1
2-AMINOANTHRACENE: ALDH1A1, HSD17B10, TP53, NFE2L2
EVOBRUTINIB: BTK
EDRALBRUTINIB: BTK
MRS1505: ADORA3
LANDIOLOL HYDROCHLORIDE: ADRB1
DUBERMATINIB: IDH2, AXL, NRAS, FLT3, AURKA, AURKB
RALIMETINIB MESYLATE: AHSA1, MAPK14
IK-862: ADAM33, ADAM17
